Chondrocyte, Embryo
Mus musculus, CellMarker 2.0

Cell Ontology: CL:0000138
Papers: The single-cell transcriptional landscape of mammalian organogenesis. Nature 2019 (PMID 30787437)
Tissue: Embryo
Condition: normal

Marker genes (3):
- Runx2 (runt related transcription factor 2): experiment (PMID 30787437)
- Twist2 (twist basic helix-loop-helix transcription factor 2): experiment (PMID 30787437)
- Prrx1 (paired related homeobox 1): experiment (PMID 30787437)
